co-SMAD binding
Bos taurus, Gene Ontology annotations

Binding to a common mediator SMAD signaling protein.

Identifier: GO:0070410
Synonyms: common mediator SMAD binding; common partner SMAD binding; common-mediator SMAD binding; common-partner SMAD binding
Parent terms: is a SMAD binding
Aspect: molecular function
Evidence codes: IEA electronic annotation

Genes annotated directly: enables, IEA (6):
FOXH1 GATA4 SMAD1 SMAD2 SMAD3 TRIM33
